Compound: WAY-271620
Species: Homo sapiens
Database: Probes & Drugs

Targets (7):
- FFP: biochemical pActivity 4.4
- HPGD (15-hydroxyprostaglandin dehydrogenase): biochemical pActivity 4.5
- HTT (huntingtin): biochemical pActivity 4.95
- KDM4E (lysine demethylase 4E): biochemical pActivity 4.45
- LMNA (lamin A/C): biochemical pActivity 4.8
- NPSR1 (neuropeptide S receptor 1): biochemical pActivity 5.0
- SKA: biochemical pActivity 5.19
